Set: Pigmented Basal Cell Carcinoma
Species: Homo sapiens
Database: Harmonizome dataset DisGeNET Gene-Disease Associations
Link: https://www.disgenet.org/browser/0/1/0/C1368275
Set type: disease
Association: gene-disease associations curated from genetic association studies
Measurement: genetic association by data aggregation from genome-wide association and other genetic association studies

Genes (28):
- ASIP (agouti signaling protein)
- BAP1 (BRCA1 associated deubiquitinase 1)
- CLPTM1L (CLPTM1 like)
- ERBB2 (erb-b2 receptor tyrosine kinase 2)
- FBXW7 (F-box and WD repeat domain containing 7)
- GLI2 (GLI family zinc finger 2)
- IL6 (interleukin 6)
- KRT17 (keratin 17)
- KRT5 (keratin 5)
- LATS1 (large tumor suppressor kinase 1)
- MC1R (melanocortin 1 receptor)
- MYCN (MYCN proto-oncogene, bHLH transcription factor)
- PIK3CA (phosphatidylinositol-4,5-bisphosphate 3-kinase catalytic subunit alpha)
- PPP6C (protein phosphatase 6 catalytic subunit)
- PTCH1 (patched 1)
- PTCH2 (patched 2)
- PTPN14 (protein tyrosine phosphatase non-receptor type 14)
- RASA1 (RAS p21 protein activator 1)
- RB1 (RB transcriptional corepressor 1)
- SLC45A2 (solute carrier family 45 member 2)
- SMO (smoothened, frizzled class receptor)
- SUFU (SUFU negative regulator of hedgehog signaling)
- TERT (telomerase reverse transcriptase)
- TP53 (tumor protein p53)
- TYR (tyrosinase)
- WHR1 (winged helix repair factor 1)
- XPA (XPA, DNA damage recognition and repair factor)
- XRCC3 (X-ray repair cross complementing 3)
